Gene set: Magnetosome
Species: Homo sapiens
Database: Harmonizome dataset COMPARTMENTS Text-mining Protein Localization Evidence Scores 2025
Link: http://amigo.geneontology.org/amigo/term/GO:0110143
Set type: cellular component
Association: protein-cellular component associations from automated text-mining of biomedical literature
Measurement: association by text-mining

Genes (364):
XPNPEP2, ATP7A, TNFRSF11A, FTH1, ERBB2, HTRA1, TFRC, FBF1, HAO1, TMEM37, MSR1, LY75-CD302, GALK1, MNT, CD8A, CD274, MYO1B, EGFR, LTF, NOC2L, TGFB1, PDCD1, CD47, RGPD5, OPN1MW3,
PCDHGB7, FTL, SLC3A2, ERV3-1, ERVFRD-1, DDX53, INSRR, EPCAM, IFNG, OPN1LW, TNFRSF9, GPX4, SLC11A2, CD28, CTLA4, MT1E, ERVW-1, CD4, LOX, SLC30A10, FOLR3, BLVRB, CST8, NDUFAF3, ACSL4,
IZUMO1R, SUCO, BIN1, IL2, FOLR2, LPCAT3, HSPA4, PXDNL, PXDN, TTC1, CD86, CASP3, TBL3, DNAJC7, GNL3L, CD44, ADCY10, IL6, SLC10A2, AMPH, CD80, RTN4R, ALOX12B, PAPSS1, IDO2,
NR0B2, MYO1E, IDO1, RAD51, BAAT, CD40, AATF, TP53, PAPSS2, NRP1, HAMP, ITGB1BP2, MLXIPL, CD1E, TIMM17B, NCOA4, GMNC, CEACAM5, SLC33A1, KLKB1, CXCR4, CD1B, MXD4, PLK1, FUS,
RIPK2, GZMB, ANKRD23, MTX1, EGF, MTG1, STAMBPL1, GLB1, TYR, CD1C, TNF, MMP2, ACAA1, PEX5, LEMD3, CALR, PGM2, CTPS2, NGF, TLR7, ALOX15B, PROM2, ZNF395, CHKA, EPRS1,
INS, CTPS1, ATAD1, MTBP, SLC40A1, GPC3, SH3BP2, AIMP1, HMGB1, ACSBG1, ACSL3, STATH, CD63, TOM1, EMC2, PANX1, TRIM26, NOA1, SRP72, STAT3, STEAP3, TLR4, RPL35, HIF1A, MAGI1,
DCD, GOLPH3, GSX1, IL10, TFPI, APOE, PMEL, PRSS2, DEFA5, MSRA, ALOXE3, VCAM1, IL1B, GLRX, SLC7A11, RPL21, PTPRC, SHKBP1, BMX, ISCA1, SLC48A1, SCARB1, CD9, BCR, MYC,
MBL2, HGD, SELENOP, IREB2, ACAA2, MB, BIN2, ANXA5, CCR2, DECR1, HRC, LALBA, SELPLG, INKA1, SLC38A1, NRAS, PSMD5, SIRPA, ALOX12, CD19, FOLH1, MUC1, ZNF419, CASP8, TNFSF10,
MACC1, CD81, NFE2L2, DLAT, ADPGK, ALOX15, IL4, IL15, GHDC, TNFSF9, CCL21, DNAH8, HADHB, GLS2, SLC30A1, QRSL1, CMC2, SQOR, SRARP, TRPV1, SLTM, VDAC2, NISCH, PSKH1, SLC30A9,
MMP9, SPANXD, TNFRSF4, CSF2, PTEN, CPA6, NQO1, BCL2, SLC1A5, CXCL12, ZNF160, SLC30A8, MEA1, TMEM25, HSPB1, CRYZ, ZBTB33, HMOX1, SLC11A1, PIK3CA, SNCA, AKT1, PAPPA, PHEX, PHYH,
ACSF2, DHODH, NPPB, SCARA5, USF2, CASP9, FGF13, KDR, TPM3, IRGC, AIFM2, PIGP, FDX1, CD276, SRI, LDLR, CDR2, GDNF, MFGE8, BDNF, GNE, TUBA1B, PIK3CG, LGMN, TNFSF4,
BCL2L12, SH3D19, CHAC1, TNFRSF10A, POMC, HAVCR2, KEAP1, HMGA2, PTGS2, CCL2, CHD7, PIK3CB, RPS20, DYRK3, FASLG, CA4, STEAP1, COL18A1, PLAT, HEXIM1, MYH14, MYO5C, MTOR, ERCC2, TLR2,
TUBA3E, IDH1, XIAP, CSF1, TUBAL3, JUN, GPKOW, ANXA8L1, GSDMB, CYB5R5, PIGA, ALOX5, UBR5, DNAJC5, CLSTN1, EMCN, SCARB2, CRYZL1, PROM1, CS, SH3YL1, CCR7, PLOD2, CARS1, CFAP100,
ACLY, FGGY, IL19, RHAG, HSPA1A, CYB5R4, OTUB1, GPX8, GSX2, CASS4, CYB5R2, NTF3, TUBA3D, TUBA8, SELE, CD40LG, CLTRN, SOX3, TRIM31, GPX2, TPD52, ASPH, FN1, ADO, PAF1,
GPX3, EFS, CARS2, RNF217, ERLN, YBX1, FLNA, SFXN5, ADGRL3, CIPC, PMP2, LPP, NTRK1, ATCAY
